Curated Gene Ontology annotations of one organism
Evidence codes: ISS sequence or structural similarity

nuclear receptor activity (molecular function, GO:0004879)
- AHR (Aryl hydrocarbon receptor): enables, ISS

positive regulation of DNA-templated transcription (biological process, GO:0045893)
- AHR: involved in, ISS

response to xenobiotic stimulus (biological process, GO:0009410)
- AHR: involved in, ISS

cytoplasm (cellular component, GO:0005737)
- AHR: located in, ISS

nucleus (cellular component, GO:0005634)
- AHR: located in, ISS

Organism: Sterna hirundo
